Organism: Homo sapiens
Source: HumanCyc, ConsensusPathDB

Genes (3):
- GART (phosphoribosylglycinamide formyltransferase, phosphoribosylglycinamide synthetase, phosphoribosylaminoimidazole synthetase)
- PFAS (phosphoribosylformylglycinamidine synthase)
- PPAT (phosphoribosyl pyrophosphate amidotransferase)

Pathway: 5-aminoimidazole ribonucleotide biosynthesis
